gonadoblastoma
Rattus norvegicus, Alliance of Genome Resources disease annotations

A cell type benign neoplasm that is composed_of a mixture of gonadal elements, such as large primordial germ cells, immature Sertoli cells or granulosa cells of the sex cord, and gonadal stromal cells (which comprises the granulosa, theca, and fibrocyte cells).

Identifier: DOID:3301
Synonyms: gonadoblastomas
Parent terms: is a cell type benign neoplasm; is a endocrine organ benign neoplasm; is a blastoma; is a 46,XY complete gonadal dysgenesis; is a Germ Cell and Embryonal Neoplasms; is a Gonadal Tissue Neoplasms
Evidence codes: IEA electronic annotation

Associated genes (4):
- Alpl (alkaline phosphatase, biomineralization associated): implicated via orthology, IEA based on PHO8 (Sce)
- Alpi (alkaline phosphatase, intestinal): implicated via orthology, IEA based on PHO8 (Sce)
- Alpp (alkaline phosphatase, placental): implicated via orthology, IEA based on PHO8 (Sce)
- Akp3 (alkaline phosphatase 3, intestine, not Mn requiring): implicated via orthology, IEA based on PHO8 (Sce)
